# CD8 T EFFECTORUP MEMORYUP NAIVEDN

Organism: Homo sapiens
Source: SignatureDB (Staudt laboratory)

Genes (31):
ARHGDIA, ATG2A, BATF, CACNB3, CD58, CD74, DAPK3, EPHA4, NIBAN1, GDE1, GGA2, GYG1, ITGB1, KIF22, KLRB1, OSBPL7, PEA15, PLCD1, PLXND1, PTGER2, PTPN7, RAB27A, SH2D2A, SH3KBP1, SLC1A5, SLC27A2, SLC38A6, SPAG1, TNIP2, TRIP4, WDR91
